# PMC4955670 F5

Organism: Homo sapiens
Source: Enrichr library PFOCR Pathways 2023
Set type: genes read from a pathway figure of a published paper
Resource: https://pfocr.wikipathways.org/

Genes (26):
AFP, APP, BEX1, BEX2, BMI1, CTNNB1, EEF1D, ETS2, FOS, FOSL2, GAS1, GPC3, JUN, JUNB, JUND, LAMP2, MAFK, MYC, NGFR, PTEN, RELB, SERINC3, TOR2A, VARS1, WNT3A,
WWOX

Study: PMC4955670
